Gene set: negative regulation of lymphocyte migration
Species: Homo sapiens
Database: Harmonizome dataset GO Biological Process Annotations 2023
Description: Any process that stops, prevents or reduces the frequency, rate or extent of lymphocyte migration. (Gene Ontology, GO_2000402)
Link: http://amigo.geneontology.org/amigo/term/GO_2000402
Set type: biological process
Association: gene-biological process associations from curated gene annotations
Measurement: association by literature curation

Genes (11):
MIA3, ADTRP, LRCH1, AKT1, APOD, WASL, PADI2, GCSAM, RIPOR2, CD200R1, CD200
